GTEx eQTL 2025
Organism: Homo sapiens
Source: Harmonizome
Significance values for all gene-SNP pairs testing likelihood that SNP affects gene expression

chr3_132717469_C_T_b38: NPHP3
  SNP on Chromosome 3 (Genotype Tissue Expression, rs74657284)
chr22_41512401_T_C_b38: POLR3H
  SNP on Chromosome 22 (Genotype Tissue Expression, rs9611602)
chr4_37988960_C_T_b38: TBC1D1
  SNP on Chromosome 4 (Genotype Tissue Expression, rs6841167)
chr1_3460779_T_C_b38: ARHGEF16
  SNP on Chromosome 1 (Genotype Tissue Expression, rs2487681)
chr16_84384565_C_G_b38: ATP2C2
  SNP on Chromosome 16 (Genotype Tissue Expression, rs72804663)
chr4_6561216_G_A_b38: PPP2R2C
  SNP on Chromosome 4 (Genotype Tissue Expression, rs875579)
chr2_112549989_A_G_b38: POLR1B
  SNP on Chromosome 2 (Genotype Tissue Expression, rs62158586)
chr2_61149328_T_C_b38: DEMA1
  SNP on Chromosome 2 (Genotype Tissue Expression, rs720201)
chr15_101192512_A_T_b38: CHSY1
  SNP on Chromosome 15 (Genotype Tissue Expression, rs59465739)
chr19_46561890_C_T_b38: CALM3
  SNP on Chromosome 19 (Genotype Tissue Expression, rs4803981)
chr2_54116377_C_T_b38: ACYP2
  SNP on Chromosome 2 (Genotype Tissue Expression, rs2042143)
chr2_174847214_C_T_b38: CHN1
  SNP on Chromosome 2 (Genotype Tissue Expression, rs14228)
chr2_130146568_T_TA_b38: MZT2B
  SNP on Chromosome 2 (Genotype Tissue Expression)
chr21_41843633_G_A_b38: PRDM15
  SNP on Chromosome 21 (Genotype Tissue Expression, rs35079426)
chr22_42074585_G_C_b38: SMDT1
  SNP on Chromosome 22 (Genotype Tissue Expression, rs4822088)
chr7_90189860_C_T_b38: STEAP2
  SNP on Chromosome 7 (Genotype Tissue Expression, rs17867585)
chr7_1162786_T_C_b38: ZFAND2A
  SNP on Chromosome 7 (Genotype Tissue Expression, rs2949198)
chr1_74203316_C_T_b38: FPGT
  SNP on Chromosome 1 (Genotype Tissue Expression, rs792307)
chr16_89765532_G_C_b38: FANCA
  SNP on Chromosome 16 (Genotype Tissue Expression, rs72807569)
chr14_74901104_C_T_b38: DLST
  SNP on Chromosome 14 (Genotype Tissue Expression, rs20578)
chr22_35297785_T_C_b38: TOM1
  SNP on Chromosome 22 (Genotype Tissue Expression, rs138722)
chr6_30000403_C_G_b38: RNF39, POLR1H
  SNP on Chromosome 6 (Genotype Tissue Expression, rs12664967)
chr17_81562161_C_T_b38: NPLOC4
  SNP on Chromosome 17 (Genotype Tissue Expression, rs62073394)
chr15_66367490_G_C_b38: TIPIN
  SNP on Chromosome 15 (Genotype Tissue Expression, rs12907718)
chr4_146771306_T_C_b38: TTC29
  SNP on Chromosome 4 (Genotype Tissue Expression, rs77710698)
chr1_56990848_T_C_b38: C8B
  SNP on Chromosome 1 (Genotype Tissue Expression, rs11206954)
chr6_54056876_T_C_b38: MLIP
  SNP on Chromosome 6 (Genotype Tissue Expression, rs9370260)
chr14_72665482_T_G_b38: DPF3
  SNP on Chromosome 14 (Genotype Tissue Expression, rs10140566)
chr7_76127145_C_A_b38: STYXL1
  SNP on Chromosome 7 (Genotype Tissue Expression, rs79131789)
chr1_21440170_G_C_b38: NBPF3
  SNP on Chromosome 1 (Genotype Tissue Expression, rs1566523)
